GO term: DNA-templated transcription termination
Species: Drosophila melanogaster
Database: Gene Ontology annotations
Description: The completion of transcription: the RNA polymerase pauses, the RNA-DNA hybrid dissociates, followed by the release of the RNA polymerase from its DNA template.
Identifier: GO:0006353
Synonyms: DNA-dependent transcription, termination; DNA-templated transcription, termination; termination of DNA-dependent transcription; termination of transcription, DNA-dependent
Parent terms: is a RNA biosynthetic process; part of DNA-templated transcription
Child terms with annotated genes: termination of RNA polymerase I transcription (1); termination of RNA polymerase II transcription (6); termination of RNA polymerase III transcription (17); termination of mitochondrial transcription (2)
Aspect: biological process
Evidence codes: IDA direct assay; IEA electronic annotation

Genes annotated directly (1):
- lds (lodestar): involved in, IDA PMID:8626643; IEA

Further genes annotated to more specific terms (26):
- Polr3G (RNA polymerase III subunit G)
- Polr2L (RNA polymerase II, I and III subunit L)
- PNUTS (Phosphatase 1 nuclear targeting subunit)
- Polr2A (RNA polymerase II subunit A)
- Polr3K (RNA polymerase III subunit K)
- Ssu72 (Ssu72 CTD phosphatase)
- Pcf11 (Pcf11 cleavage and polyadenylation factor subunit)
- Polr3E (RNA polymerase III subunit E)
- Polr1C (RNA polymerase I and III subunit C)
- Rat1 (Rat1 5'-3' exoribonuclease)
- Polr3I (RNA polymerase III subunit I)
- Polr3D (RNA polymerase III subunit D)
- Polr3B (RNA polymerase III subunit B)
- Polr2E (RNA polymerase II, I and III subunit E)
- Polr2H (RNA polymerase II, I and III subunit H)
- Polr3H (RNA polymerase III subunit H)
- Polr1H (RNA polymerase I subunit H)
- mTerf5 (mitochondrial transcription termination factor 5)
- Polr3F (RNA polymerase III subunit F)
- Polr2F (RNA polymerase II, I and III subunit F)
- Polr3C (RNA polymerase III subunit C)
- Setx (Senataxin)
- Polr2K (RNA polymerase II, I and III subunit K)
- Polr1D (RNA polymerase I and III subunit D)
- Polr3A (RNA polymerase III subunit A)
- mTTF (mitochondrial transcription termination factor)
